NEDD8
Homo sapiens, miEAA, NPInter mature

microRNAs (3):
hsa-miR-196b-3p, hsa-miR-556-3p, hsa-miR-583
